negative regulation of antigen processing and presentation (GO:0002578)
Homo sapiens, miEAA, GO Annotations indirect mature

microRNAs (29):
- hsa-miR-10b-3p
- hsa-miR-146a-3p
- hsa-miR-301a-5p
- hsa-miR-5011-5p
- hsa-miR-3685
- hsa-miR-3662
- hsa-miR-5571-3p
- hsa-miR-377-3p
- hsa-miR-29a-5p
- hsa-miR-5702
- hsa-miR-335-3p
- hsa-miR-3191-5p
- hsa-miR-603
- hsa-miR-1252-3p
- hsa-miR-3941
- hsa-miR-4789-3p
- hsa-miR-3920
- hsa-miR-8485
- hsa-miR-329-3p
- hsa-miR-4653-5p
- hsa-miR-138-1-3p
- hsa-miR-362-3p
- hsa-miR-301b-5p
- hsa-miR-384
- hsa-miR-7975
- hsa-miR-937-5p
- hsa-miR-4789-5p
- hsa-miR-3921
- hsa-miR-190a-3p
